Organism: Drosophila melanogaster
Source: Gene Ontology annotations
Aspect: biological process
Evidence codes: IBA biological aspect of ancestor; IDA direct assay; IEA electronic annotation; IGI genetic interaction; IMP mutant phenotype; ISS sequence or structural similarity; NAS non-traceable author statement; TAS traceable author statement

Genes annotated directly (23):
- p120ctn (p120 catenin): involved in, IGI with arm PMID:12551951; IGI with shg PMID:12551951
- Pak (p21-activated kinase): involved in, IDA PMID:8628256
- 18w (18 wheeler): involved in, IDA PMID:7600965
- EcR (Ecdysone receptor): involved in, IMP PMID:10753511
- Apc2 (Adenomatous polyposis coli 2): involved in, IMP PMID:11862214
- Prx2 (Peroxiredoxin 2): involved in, IMP PMID:21316590
- mew (multiple edematous wings): involved in, IMP PMID:7750648; IEA
- Abi (Abelson interacting protein): involved in, IMP PMID:18166658
- trn (tartan): involved in, NAS PMID:12717815
- Mmp1 (Matrix metalloproteinase 1): involved in, IGI with NijA PMID:16815999
- otk (off-track): involved in, IDA PMID:1371458
- Zyx (Zyxin): involved in, ISS PMID:12594038
- shg (shotgun): involved in, IMP PMID:21316590; IEA
- glec (gliolectin): involved in, IMP PMID:8631270
- how (held out wings): involved in, IMP PMID:9344542
- crol (crooked legs): involved in, IMP PMID:10753511
- NijA (Ninjurin A): involved in, IDA PMID:16815999; IGI with Mmp1 PMID:16815999; IMP PMID:16815999; IEA; 1 more
- caps (capricious): involved in, NAS PMID:12717815
- Dscam4: involved in, ISS; IEA
- Timp (Tissue inhibitor of metalloproteases): involved in, IMP PMID:10961449
- Flo2 (Flotillin 2): involved in, NAS PMID:9573373
- rhea (rhea): involved in, TAS PMID:12361595; IMP PMID:25754646; IMP (part of imaginal disc-derived wing morphogenesis) PMID:34496252; IEA
- arm (armadillo): involved in, IMP PMID:20194639; IEA

Genes annotated directly: involved in, IBA (9):
- baz (bazooka)
- Ccn (Ccn)
- CG17739 (uncharacterized protein)
- CG30046 (uncharacterized protein)
- CG30203 (uncharacterized protein)
- fat-spondin (fat-spondin)
- mspo (M-spondin)
- Pka-C3 (Protein kinase, cAMP-dependent, catalytic subunit 3)
- sas (stranded at second)

Genes annotated directly: involved in, IEA (32):
alpha-Cat alpha-Catr boi Cad74A Cad86C Cad89D Cad99C CadN CadN2 Dg ds Dscam2 Dscam3 Fas2 fra fred ft if ihog Invadolysin ItgaPS4 ItgaPS5 kug parvin robo1
scb sdk side-IV side-VII stan Strn-Mlck Tsp

Genes annotated directly: involved in, IEA; IBA (6):
- Cad87A (Cadherin 87A)
- Cad88C (Cadherin 88C)
- Cad96Cb (Cadherin 96Cb)
- NijB (Ninjurin B)
- NijC (Ninjurin C)
- Vinc (Vinculin)

Further genes annotated to more specific terms (118):
Ama Arpc1 Arpc4 bdl beat-Ia beat-Ib beat-Ic beat-IIa beat-IIb beat-IIIa beat-IIIb beat-IIIc beat-IV beat-Va beat-Vb beat-Vc beat-VI beat-VII bib blo brn Bsg bves Cad96Ca Cals
CG13506 CG15080 CG32087 CG34353 CG43333 CG45049 CG45263 CG5639 CG5758 CG7166 CG9095 chp cno Con Cont cora Csk Cyfip dlg1 dyl ed egh Fas1 Fas3 fipi
Fit1 Fit2 fw fz Galphao Gbeta13F Ggamma1 Girdin Gli hbs Hem Ilk ImpL2 Itgbn kirre klg Lac LanA LanB1 LanB2 lectin-22C lectin-24A lectin-37Da lectin-37Db Lectin-galC1
m mesh mop mys Ndg Nlg1 Nlg2 Nlg3 Nlg4 Nrg Nrt nrv2 Nrx-1 Nrx-IV otk2 p130CAS Pgant3 plum plx prc pwn pyd Rab4 RanBPM rst
SCAR scrib sinu sns Spt Src42A Src64B Sry-alpha stck tei Ten-a Ten-m Tig tutl tx tyn wrapper zye

GO term: cell adhesion
The attachment of a cell, either to another cell or to an underlying substrate such as the extracellular matrix, via cell adhesion molecules.
Identifier: GO:0007155
Parent terms: is a cellular process
Child terms with annotated genes: cell-substrate adhesion (23); cell adhesion mediated by integrin (21); cell adhesion involved in heart morphogenesis (12); cell-cell adhesion (127)
